# amino acid transport

Organism: Xenopus tropicalis
Source: Gene Ontology annotations
Aspect: biological process
Evidence codes: IBA biological aspect of ancestor; IEA electronic annotation; ISS sequence or structural similarity

The directed movement of amino acids, organic acids containing one or more amino substituents, into, out of or within a cell, or between cells, by means of some agent such as a transporter or pore.

Genes annotated directly (3):
- cln3 (ceroid-lipofuscinosis, neuronal 3): acts upstream of or within, IEA | involved in, IBA
- slc38a2 (solute carrier family 38 member 2): acts upstream of or within, ISS
- slc7a3 (solute carrier family 7 member 3): acts upstream of or within, IEA | involved in, IBA

Genes annotated directly: acts upstream of or within, IEA (7):
slc3a2, slc7a1, slc7a11, slc7a2, slc7a2.2, slc7a5, slc7a8

Genes annotated directly: involved in, IBA (14):
lyl1, slc16a1-like, slc3a1, slc6a11, slc6a12, slc6a16, slc6a2, slc6a3, slc6a4, slc6a6, slc6a8, slc6a8l, slc7a14, XB5944457

Further genes annotated to more specific terms (63):
ttyh1 slc6a9 slc7a10 slc1a6 slc1a3 slc36a4 LOC100485192 slc6a17 slc25a13 slc38a10 slc1a1 slc7a7 LOC100495877 MGC108450 slc6a7l slc38a7 slc38a6 LOC101735172 slc1a2 LOC100496635 slc38a4 sfxn2 slc6a15 lrrc8e slc7a13
sfxn1 XB985134 LOC100495907 slc38a1 slc32a1 slc25a38 slc6a7 slc38a11 slc6a5 slc25a15.2 slc38a3 slc43a2 slc38a5 slc7a9 slc7a6 slc6a14.2 slc25a18 slc36a1 slc25a22l slc1a4 LOC100492274 slc7a15 slc43a1 slc6a19 mfsd12
sfxn3 slc1a5 slc6a20 slc17a7 slc38a9 LOC100496215 slc38a8 slc25a12 slc1a7 ttyh2 slc25a29 ctns slc6a14

Identifier: GO:0006865
Parent terms: is a transport
Child terms with annotated genes: amino acid transmembrane transport (64); acidic amino acid transport (19); basic amino acid transport (5); neutral amino acid transport (35); L-amino acid transport (41); gamma-aminobutyric acid transport (1); methionine transport (1); ornithine transport (7); D-amino acid transport (2); amino acid import (1)
